# Blood expression cluster 18: Non-specific - Translation

Organism: Homo sapiens
Source: Human Protein Atlas

Genes (120):
AC141272.1, AFG1L, ALKBH7, ANKMY1, BPHL, BTBD2, C12orf42, CAMK2D, CCNB1IP1, CEP83, CLEC17A, CLMB, CMSS1, CNFN, CR2, DCAF4, DNAJC18, DXO, DYNLT2B, EEF1G, EEF2, EIF2D, EPM2A, FAM216A, FAU,
FBLN2, FCER2, FKBPL, GRAPL, GTPBP3, H2AC14, H4C16, HLA-DOB, IGHM, IGHV1-2, IGKV1D-43, IMPDH2, KIF16B, KRABD3, KYAT1, LCMT2, LIMS2, LONP1, LRRTM4, LYRM4, MAP3K13, MBD4, MITD1, MRPS17, MTREX,
NT5C3B, NUFIP1, PAICS, PAM16, PAX8, PDE7B, PEBP1, PFDN5, PKIG, PNPLA7, POLD1, POLG2, PPFIBP1, PRICKLE1, PRPS2, PTDSS1, PTPRK, RABGGTB, RACK1, RPL10, RPL12, RPL15, RPL18, RPL18A, RPL19,
RPL23, RPL26, RPL28, RPL29, RPL35, RPL36A-HNRNPH2, RPL37, RPL37A, RPL7A, RPL8, RPLP1, RPS11, RPS13, RPS15, RPS17, RPS19, RPS23, RPS5, RPS7, RPS8, RPS9, SIRAL2, SLC16A4, SNX22, SOBP,
TAF6L, TIA1, TIMM8A, TMEM231, TMEM69, TMSB15C, TOP1MT, UBA52, UBE2O, UQCC5, UQCRH, UXT, WDR6, WDR91, YRDC, ZNF343, ZNF451, ZNF670, ZNF749, ZNF846
